GO term: Y-form DNA binding
Species: Schizosaccharomyces pombe
Database: Gene Ontology annotations
Description: Binding to a DNA segment shaped like a Y. This shape occurs when DNA contains a region of paired double-stranded DNA on one end and a region of unpaired DNA strands on the opposite end.
Identifier: GO:0000403
Synonyms: splayed Y-form DNA binding
Parent terms: is a DNA secondary structure binding
Aspect: molecular function
Evidence codes: IBA biological aspect of ancestor; IDA direct assay; ISO sequence orthology

Genes annotated directly (8):
- cce1 (cruciform cutting endonuclease Cce1): enables, IDA PMID:9857040; IBA
- ctp1 (CtIP family endonuclease): enables, IDA PMID:25580577
- mrc1 (claspin): enables, IDA PMID:15471884; IDA PMID:20924116
- mre11 (Mre11 nuclease): enables, ISO PMID:18854158
- msh2 (DNA mismatch repair protein): enables, ISO
- msh3 (DNA mismatch repair protein): contributes to, ISO
- swi1 (replication fork protection complex subunit Swi1): enables, IDA PMID:20924116
- swi3 (replication fork protection complex subunit Swi3): enables, IDA PMID:20924116; IBA
